# Cerebral Thrombosis

Organism: Homo sapiens
Source: Harmonizome dataset DisGeNET Gene-Disease Associations
Set type: disease
Association: gene-disease associations curated from genetic association studies
Measurement: genetic association by data aggregation from genome-wide association and other genetic association studies

Genes (15):
- SERPINE1 (serpin family E member 1)
- VWF (von Willebrand factor)
- PLIN1 (perilipin 1)
- MTHFR (methylenetetrahydrofolate reductase)
- PAEP (progestagen associated endometrial protein)
- PROS1 (protein S)
- IL6 (interleukin 6)
- CFB (complement factor B)
- APLP2 (amyloid beta precursor like protein 2)
- PLAT (plasminogen activator, tissue type)
- APOE (apolipoprotein E)
- F5 (coagulation factor V)
- SERPINC1 (serpin family C member 1)
- F2 (coagulation factor II, thrombin)
- ANXA1 (annexin A1)

Link: https://www.disgenet.org/browser/0/1/0/C0079102
